Organism: Homo sapiens
Source: ChEA3 tissue library, brain
Content: genes co-expressed with the factor in samples of this tissue

Co-expressed genes (300):
OR7E8P, RP11-371E8.2, KAAG1, PPP1R26P2, RP11-405F3.2, CTC-398G3.6, SFTPD, SPINK2, ZNF865, EIF4A2P1, TRIO, AC138649.1, TMEM132A, PNMA6B, TSSK5P, PTPRS, PLXNA1, U2AF2, RP11-299H22.3, EEF2, MPRIP, USP5, PRRC2A, PPP6R1, ALG1L8P,
NACC1, RP11-671M22.4, AP2B1, PRR12, CDC42BPB, TBC1D3B, PCDH1, GNB1, BLTP2, AL034550.1, MAN1B1, FADS2, MAZ, CAMSAP3, PLEC, NUMA1, FSCN1, GANAB, DYNC1H1, CHD3, TRIM28, G3BP2, CFAP184, UBQLN4P1, RAI1,
PGA4, EIF4G1, PPP1R18, KBTBD11-OT1, OR6V1, SUMO2P3, SEC61A1, SNRNP70, GPR45, SBF1, STRN4, EXOC7, PLPPR3, DBN1, ARL2-SNX15, SEPTIN9, GBF1, SCAP, INTS1, MAP3K8, HDLBP, RUSF1, FAM27E2, AKT1, SLC34A3,
ATP2A2, PVR, UBR4, MEGF8, RPL21P24, RP5-836E8.1, ARHGAP35, RFLNA, WDR82, HNRNPL, ARHGEF2, SGSM2, TAOK2, LDB1, LASP1, YKT6, BCR, BAG6, SLC26A1, TRAPPC9, HECTD4, SH3BP5L, GALNT2, LEMD2, KIF21B,
IRF2BP1, ISY1-RAB43, SKIC2, CELSR3, DUSP15, RTN4RL1, RAPGEF1, NFE2L1, LLGL1, TMEM259, RIMS4, SENP3, ABCA3, SPTAN1, RP11-262H14.5, PSAP, POLR2A, SREBF2, C15orf62, SMARCB1, DPYSL3, PRKCSH, AP2A1, ANKRD52, LRP1,
CELSR2, B4GALNT4, AGRN, ACTN4, WASH5P, MFN2, TNRC18, RP11-958N24.1, RP11-350J20.9, AARS1, TMEM240, AFAP1, ATXN7L3, SCAF1, KHSRP, FLNA, KCNQ2, ZSWIM8, SLC12A4, TMEM178B, FBXL19, CLUH, ELFN2, ANXA6, CLPB,
ZC3H7B, PACS1, FASN, RBMS1P1, ADGRB2, RP11-1212A22.1, SDC3, SYNGAP1, DNAJC5, ANAPC2, MTPN, CANX, JAG2, GPR107, IPO7, FAM168B, SMG5, SDF4, PITPNM1, CHPF2, APLP2, PODXL2, DLGAP4, CALR, MARCHF4,
PABPC4L, CCAR2, TTYH3, GAB2, TOMM40L, CMTR1, CIC, SYT13, NECTIN1, TNPO2, PPAN-P2RY11, ARHGDIA, APP, RAB11FIP3, KIF1A, NEURL4, CHRM4, PKD1P1, LMTK3, DCTN1, SEPTIN3, UBQLN1, MAST2, TCF20, PLCG1,
GLYCTK, WDR5, ADD1, SEC16A, MYO18A, PKM, PCDHA6, RP11-114H24.2, GTF3C1, GJD3, PLXNA4, SPTBN2, PLXNB2, SUGP2, CTIF, LHFPL4, ARFGAP1, UBA1, NSG2, SRSF1, CIZ1, MTCL2, MNMIP1, HK1, PIP4K2B,
ZNF512B, PLEKHG4, HDGF, KIFC3, GLYR1, ATRN, ADAMTS10, KLHL22, LAMP1, CLIP2, ABHD2, GRK2, PRRC2B, CLSTN1, NEO1, INPP4A, PFKL, NOMO1, IL20RA, NDST1, APC2, CEP170B, UNC13A, CACNG4, NYAP1,
GPC1, KIF3C, CACNA1B, GOLGA2P7, CACNA1C, TMEM63B, GPRIN1, RALGDS, SRRM2, HYOU1, PPP2CA, CHPF, DCHS1, NUCB1, DGCR2, P4HB, SF3A2, TIMP2, TUBB2A, SND1, OGFR, EFNA2, TMEM132D, NISCH, CLPTM1,
TRAF7, SLC4A2, KLHL17, FURIN, MATCAP1, MYO9B, PPFIA3, SMURF1, UGGT1, PLCG2, ZNF664, AC005943.2, CACNB1, GCSHP3, MICAL3, HIRA, PES1, CDHR5, DCLK2, KDM5C, RPN1, PPP1R26, WDTC1, AC012358.4, RFTN1

Transcription factor: ZNF324B (zinc finger protein 324B)
